Organism: Escherichia coli K-12
Source: Gene Ontology annotations
Aspect: molecular function
Evidence codes: EXP inferred from experiment; IDA direct assay; IEA electronic annotation

Genes annotated directly (1):
- dtd: enables, EXP PMID:10383414; IDA PMID:10918062; EXP PMID:4292198; IEA

GO term: D-aminoacyl-tRNA deacylase activity
Catalysis of the reaction: a D-aminoacyl-tRNA + H2O = a D-alpha-amino acid + a tRNA + H+.  Removal of a D-amino acid from a charged tRNA.
Identifier: GO:0051499
Parent terms: is a aminoacyl-tRNA deacylase activity
Child terms with annotated genes: D-tyrosyl-tRNA(Tyr) deacylase activity (1)
